Organism: Mus musculus
Source: miEAA, GO Annotations indirect mature

microRNAs (16):
- mmu-miR-155-5p
- mmu-miR-29b-3p
- mmu-miR-202-3p
- mmu-miR-145a-5p
- mmu-miR-124-5p
- mmu-miR-5101
- mmu-let-7e-5p
- mmu-miR-29a-3p
- mmu-miR-9-5p
- mmu-miR-202-5p
- mmu-miR-124-3p
- mmu-miR-15a-5p
- mmu-miR-343
- mmu-miR-223-3p
- mmu-miR-712-5p
- mmu-miR-3473c

microRNA set: endochondral bone morphogenesis (GO:0060350)
